Relations of Homo sapiens PTGES in curated interaction databases, through Pathway Commons

PTGES interacts with BET1 (IntAct/BioGRID) [PMID 32296183]; C4orf3 (IntAct/BioGRID) [PMID 32296183]; CFTR (IntAct/BioGRID) [PMID 26618866]; EHHADH (IntAct/BioGRID) [PMID 32296183]; GIMAP1 (IntAct/BioGRID) [PMID 32296183]; GIMAP5 (IntAct/BioGRID) [PMID 32296183]; GOLT1B (IntAct/BioGRID) [PMID 26496610]; HDAC6 (BioGRID) [PMID 35676659]; PLP2 (IntAct/BioGRID) [PMID 32296183]; PTGER1 (HPRD) [PMID 8253813]; PTGER2 (HPRD) [PMID 8163486]; SEC22A (IntAct/BioGRID) [PMID 32296183]; SERP2 (IntAct/BioGRID) [PMID 32296183]; SMCO4 (IntAct/BioGRID) [PMID 32296183]; TGOLN2 (BioGRID) [PMID 35696571]; TMEM19 (IntAct/BioGRID) [PMID 32296183]; TMEM222 (IntAct/BioGRID) [PMID 32296183]; TMEM65 (IntAct/BioGRID) [PMID 32296183]; TUBA8 (BioGRID) [PMID 32296183]; USP9X (BioGRID) [PMID 31285948]; VAMP3 (IntAct/BioGRID) [PMID 32296183]; VAMP4 (IntAct/BioGRID) [PMID 32296183]; VAPB (IntAct/BioGRID) [PMID 32296183]; YIF1A (IntAct/BioGRID) [PMID 32296183].